# PMC7299312-pgen.1008601.s013.xlsx-NUP Down All treatments-Unnamed 8

Organism: Homo sapiens
Source: Enrichr library Rummagene signatures
Set type: gene sets mined from supplementary tables of open-access papers
Resource: https://rummagene.com/

Labelled down (55):
UGCG, EFNB2, FMN2, PELI1, KRTAP1-5, COL12A1, AJUBA, GDF15, PCDH18, TCF4, DRAM1, APOL1, ESR1, ARHGAP26, SYPL2, ZMAT3, GPR39, ZNF483, TENM4, TNXA, SYDE2, ROR1, LOXL4, TYMS, PEAK1,
APOL2, LIMA1, HYCC1, GREM1, TRIB2, UBA7, KRTAP1-4, GALNT5, FUT8, PIK3R3, ETV5, KRTAP1-3, SSX2IP, PLK2, TMEM26, SATB1, TANC1, SMARCA2, TNXB, RECK, KRTAP1-1, FABP3, ZNF436, SDC4, PRRX1,
SGIP1, LDB2, ZNF711, GREM2, SLC25A37

Study: PMC7299312
